lissencephaly 4
Xenopus laevis, Alliance of Genome Resources disease annotations

A microlissencephaly characterized by lissencephaly, severe brain atrophy, extreme microcephaly, and profound intellectual disability that has material basis in homozygous or compound heterozygous mutation in the NDE1 gene on chromosome 16p13.11.

Identifier: DOID:0112235
Synonyms: LIS4; lissencephaly 4 with microcephaly
Parent terms: is a autosomal recessive disease; is a microlissencephaly; is a intellectual disability; is a microcephaly
Evidence codes: IEA electronic annotation

Associated genes (2):
- nde1.L (nudE neurodevelopment protein 1 L homeolog): implicated via orthology, IEA based on NDE1 (Hsa)
- nde1.S (nudE neurodevelopment protein 1 S homeolog): implicated via orthology, IEA based on NDE1 (Hsa)
